Organism: Homo sapiens
Source: GenCC gene-disease validity submissions

Genes (1):
- PITRM1 (pitrilysin metallopeptidase 1): limited (autosomal recessive, Illumina) PMID:16849325 PMID:26697887; strong (autosomal recessive, Labcorp Genetics (formerly Invitae)) PMID:26697887 PMID:29764912; strong (autosomal recessive, PanelApp Australia) PMID:26697887 PMID:29383861

Disease: spinocerebellar ataxia, autosomal recessive 30
Identifier: MONDO:0030318
